Organism: Danio rerio
Source: ZFIN single-gene phenotypes, by affected structure or process
Aspect: zebrafish anatomy

Genes whose perturbation gives this phenotype (9):
- cnr1 (cannabinoid receptor 1): (decreased branchiness) cnr1<zf679/zf679> (TU) ZDB-PUB-160218-3; (morphology) cnr1<zf679/zf679> (TU) ZDB-PUB-160218-3; (decreased branchiness) um14Tg + MO5-cnr1 ZDB-PUB-160218-3
- ephb3b (eph receptor B3b): (branched) ephb3b<nim27/nim27> ZDB-PUB-191121-3; (decreased length) ephb3b<nim27/nim27> ZDB-PUB-191121-3; (epithelial tube morphogenesis disrupted) ephb3b<nim27/nim27> ZDB-PUB-191121-3; 2 more
- efnb1 (ephrin B1): (disconnected) efnb1<nim26/nim26> ZDB-PUB-191121-3; (decreased length) efnb1<nim26/nim26> ZDB-PUB-191121-3; (branched) efnb1<nim26/nim26> ZDB-PUB-191121-3; 4 more
- efnb2a (ephrin B2a): (epithelial tube morphogenesis disrupted) efnb2a<hu3393/hu3393> ZDB-PUB-191121-3; (morphology) efnb2a<hu3393/hu3393> ZDB-PUB-191121-3
- hhex (hematopoietically expressed homeobox): (absent) hhex<s721/s721> ZDB-PUB-191108-32
- nf2b (NF2, moesin-ezrin-radixin like (MERLIN) tumor suppressor b): (dilated) nf2b<hi3332Tg> ZDB-PUB-050711-9; (morphology) nf2b<hi3332Tg> ZDB-PUB-050711-9; (cystic) nf2b<hi3332Tg> ZDB-PUB-050711-9
- stk3 (serine/threonine kinase 3 (STE20 homolog, yeast)): (morphology) stk3<mw96/mw96> ZDB-PUB-200524-5
- kl (klotho): (calcified) kl<zf3212/zf3212> (TU) ZDB-PUB-190912-13
- cnr2 (cannabinoid receptor 2): (decreased branchiness) cnr2<zf680/zf680> (TU) ZDB-PUB-160218-3; (morphology) cnr2<zf680/zf680> (TU) ZDB-PUB-160218-3; (decreased branchiness) um14Tg + MO2-cnr2 ZDB-PUB-160218-3

Phenotype: common bile duct
Digestive system duct that collects bile from the hepatic bile duct and the cystic duct.
Identifier: ZFA:0005165
Parent terms: is a digestive system duct; part of hepatic duct
